# rigidity

Organism: Homo sapiens
Source: Harmonizome dataset HPO Gene-Disease Associations
Set type: phenotype
Association: gene-phenotype associations by mapping disease genes to disease phenotypes
Measurement: association by data aggregation

Continuous involuntary sustained muscle contraction. When an affected muscle is passively stretched, the degree of resistance remains constant regardless of the rate at which the muscle is stretched. This feature helps to distinguish rigidity from muscle spasticity. (Human Phenotype Ontology, HP_0002063)

Genes (56):
PDE8B, ITM2B, FTL, CTSD, GCDH, CP, GBA1, SMPD1, PLA2G6, HTRA2, LRRK2, SLC6A3, TUBB4A, KCND3, PTS, SLC30A10, HTT, PRNP, DCTN1, LDHA, ACTA1, SLC19A3, RYR1, CHMP2B, WDR45,
HTRA1, ABCA12, SYNJ1, TH, PINK1, ATXN2, CSF1R, COASY, TNNT1, CRYAB, DNAJC6, PRKN, MAPT, GJC2, PANK2, BRAT1, FBXO7, EIF4G1, GCH1, MECP2, PARK7, ATXN3, GIGYF2, ADAR, ATP13A2,
ATP6AP2, POLG, JPH3, SLC20A2, TBP, VPS35

Link: http://compbio.charite.de/hpoweb/showterm?id=HP:0002063
